Organism: Mus musculus
Source: miEAA, miRWalk GO mature

microRNAs (2):
mmu-miR-149-5p, mmu-miR-9-5p

microRNA set: GO0006388 trna splicing via endonucleolytic cleavage and ligation
